# dysfunctions

Organism: Homo sapiens
Source: Harmonizome dataset GeneRIF Biological Term Annotations
Set type: biological term
Association: gene-biological term associations from literature-supported statements describing functions of genes
Measurement: association by literature curation

Genes (45):
ALPL APP ATN1 BCR BDNF CHMP2B CLN6 CRB1 CXCL13 CXCR5 DRD2 FMR1 GFER GHRL HIBCH HTR2A HTT IGF1 IL18 INSR JUN KRIT1 LARS1 LEP MAPT
MMP8 MMP9 NAMPT PITRM1 PNPLA3 RAPGEF3 RAPGEF4 SGCE SHC1 SLC4A2 SLC6A4 STX1A STXBP1 SYNJ1 TARDBP TFAM TGM2 TNFRSF8 VEGFA YAP1
